Organism: Canis lupus familiaris
Source: Gene Ontology annotations
Aspect: biological process
Evidence codes: IEA electronic annotation

Genes annotated directly: involved in, IEA (10):
ABRAXAS2, ATP5IF1, CSF1, CSF1R, EGR1, HSF4, NDNF, NPPC, POPDC1, PPIF

GO term: response to ischemia
Any process that results in a change in state or activity of an organism (in terms of movement, secretion, enzyme production, gene expression, etc.) as a result of a inadequate blood supply.
Identifier: GO:0002931
Parent terms: is a response to stress
